# negative regulation of proteolysis

Organism: Escherichia coli K-12
Source: Gene Ontology annotations
Aspect: biological process
Evidence codes: IMP mutant phenotype

Any process that stops, prevents, or reduces the frequency, rate or extent of the hydrolysis of a peptide bond or bonds within a protein.

Genes annotated directly (1):
- flgM (anti-sigma factor for FliA (sigma(28))): acts upstream of or within, IMP PMID:17537210

Identifier: GO:0045861
Synonyms: down regulation of proteolysis; down-regulation of proteolysis; downregulation of proteolysis; negative regulation of peptidolysis
Parent terms: is a regulation of proteolysis; is a negative regulation of protein metabolic process
Regulates: negatively regulates proteolysis
